Relations of Homo sapiens ZBTB48 in MSigDB transcription factor motif sets, through Pathway Commons

ZBTB48 has its expression controlled by MIF; RFX1; TFDP1.